Abnormality of the uterus
Homo sapiens, Human Phenotype Ontology gene annotations

An abnormality of the uterus.

Identifier: HP:0000130
Synonyms: Uterine abnormalities; Uterine malformations
Parent terms: is a Abnormal morphology of female internal genitalia
Child terms with annotated genes: Aplasia/hypoplasia of the uterus (84); Abnormal uterine cervix morphology (16); Abnormal uterus morphology (154)

Genes with this phenotype in their diseases (56):
- ARVCF (ARVCF delta catenin family member): 22q11.2 deletion syndrome (ORPHA:567, occasional)
- BRCA1 (BRCA1 DNA repair associated): Fanconi anemia (ORPHA:84, occasional)
- BRCA2 (BRCA2 DNA repair associated): Fanconi anemia (ORPHA:84, occasional)
- BRD4 (bromodomain containing 4): Cornelia de Lange syndrome (ORPHA:199, occasional)
- BRIP1 (BRCA1 interacting DNA helicase 1): Fanconi anemia (ORPHA:84, occasional)
- CHRM3 (cholinergic receptor muscarinic 3): Prune belly syndrome (ORPHA:2970, occasional)
- COMT (catechol-O-methyltransferase): 22q11.2 deletion syndrome (ORPHA:567, occasional)
- DACT1 (dishevelled binding antagonist of beta catenin 1): Townes-Brocks syndrome (ORPHA:857, occasional)
- ERCC4 (ERCC excision repair 4, endonuclease catalytic subunit): Fanconi anemia (ORPHA:84, occasional)
- FAAP100 (FA core complex associated protein 100): Fanconi anemia (ORPHA:84, occasional)
- FANCA (FA complementation group A): Fanconi anemia (ORPHA:84, occasional)
- FANCB (FA complementation group B): Fanconi anemia (ORPHA:84, occasional)
- FANCC (FA complementation group C): Fanconi anemia (ORPHA:84, occasional)
- FANCD2 (FA complementation group D2): Fanconi anemia (ORPHA:84, occasional)
- FANCE (FA complementation group E): Fanconi anemia (ORPHA:84, occasional)
- FANCF (FA complementation group F): Fanconi anemia (ORPHA:84, occasional)
- FANCG (FA complementation group G): Fanconi anemia (ORPHA:84, occasional)
- FANCI (FA complementation group I): Fanconi anemia (ORPHA:84, occasional)
- FANCL (FA complementation group L): Fanconi anemia (ORPHA:84, occasional)
- FANCM (FA complementation group M): Fanconi anemia (ORPHA:84, occasional)
- GP1BB (glycoprotein Ib platelet subunit beta): 22q11.2 deletion syndrome (ORPHA:567, occasional)
- GREB1L (GREB1 like retinoic acid receptor coactivator): renal hypodysplasia/aplasia 3 (OMIM:617805)
- HDAC8 (histone deacetylase 8): Cornelia de Lange syndrome (ORPHA:199, occasional)
- HIRA (histone cell cycle regulator): 22q11.2 deletion syndrome (ORPHA:567, occasional)
- HOXA13 (homeobox A13): Hand-foot-genital syndrome (ORPHA:2438, very frequent)
- JMJD1C (jumonji domain containing 1C): 22q11.2 deletion syndrome (ORPHA:567, occasional)
- LRP2 (LDL receptor related protein 2): Donnai-Barrow syndrome (ORPHA:2143, occasional)
- MAD2L2 (mitotic arrest deficient 2 like 2): Fanconi anemia (ORPHA:84, occasional)
- MAU2 (MAU2 sister chromatid cohesion factor): Cornelia de Lange syndrome (ORPHA:199, occasional)
- MKS1 (MKS transition zone complex subunit 1): Meckel syndrome, type 1 (OMIM:249000)
- NIPBL (NIPBL cohesin loading factor): Cornelia de Lange syndrome (ORPHA:199, occasional)
- NR5A1 (nuclear receptor subfamily 5 group A member 1): 46,XX ovotesticular difference of sex development (ORPHA:2138, very frequent)
- PALB2 (partner and localizer of BRCA2): Fanconi anemia (ORPHA:84, occasional)
- PAX6 (paired box 6): WAGR syndrome (OMIM:194072, occasional)
- PTEN (phosphatase and tensin homolog): Cowden syndrome (ORPHA:201, occasional)
- RAD21 (RAD21 cohesin complex component): Cornelia de Lange syndrome (ORPHA:199, occasional)
- RAD51 (RAD51 recombinase): Fanconi anemia (ORPHA:84, occasional)
- RAD51C (RAD51 paralog C): Fanconi anemia (ORPHA:84, occasional)
- RFWD3 (ring finger and WD repeat domain 3): Fanconi anemia (ORPHA:84, occasional)
- RREB1 (ras responsive element binding protein 1): 22q11.2 deletion syndrome (ORPHA:567, occasional)
- SALL1 (spalt like transcription factor 1): Townes-Brocks syndrome (ORPHA:857, occasional)
- SEC24C (SEC24 homolog C, COPII component): 22q11.2 deletion syndrome (ORPHA:567, occasional)
- SF3B4 (splicing factor 3b subunit 4): Acrofacial dysostosis, Rodríguez type (ORPHA:1788, occasional)
- SLX4 (SLX4 structure-specific endonuclease subunit): Fanconi anemia (ORPHA:84, occasional)
- SMC1A (structural maintenance of chromosomes 1A): Cornelia de Lange syndrome (ORPHA:199, occasional)
- SMC3 (structural maintenance of chromosomes 3): Cornelia de Lange syndrome (ORPHA:199, occasional)
- SOX9 (SRY-box transcription factor 9): 46,XX ovotesticular difference of sex development (ORPHA:2138, very frequent)
- SRY (sex determining region Y): 46,XX ovotesticular difference of sex development (ORPHA:2138, very frequent)
- STRA6 (signaling receptor and transporter of retinol STRA6): Matthew-Wood syndrome (ORPHA:2470, occasional)
- TBX1 (T-box transcription factor 1): 22q11.2 deletion syndrome (ORPHA:567, occasional)
- TBX3 (T-box transcription factor 3): Ulnar-mammary syndrome (ORPHA:3138, frequent)
- UBE2T (ubiquitin conjugating enzyme E2 T): Fanconi anemia (ORPHA:84, occasional)
- UFD1 (ubiquitin recognition factor in ER associated degradation 1): 22q11.2 deletion syndrome (ORPHA:567, occasional)
- WNT7B (Wnt family member 7B): Matthew-Wood syndrome (ORPHA:2470, occasional)
- WT1 (WT1 transcription factor): WAGR syndrome (OMIM:194072, occasional)
- XRCC2 (X-ray repair cross complementing 2): Fanconi anemia (ORPHA:84, occasional)

Further genes annotated to more specific terms (203):
NF2, RPS6KA3, FSHR, PIGG, ALG9, NTHL1, RBM8A, RIPK4, FH, POR, TP53, LARS2, ARID1B, MNX1, PPP1R12A, FGFR2, COX7B, GNRHR, MRPS22, C14orf39, GATA2, PHGDH, AXIN2, EP300, MLH3,
SMAD2, PPP2R3C, GREM1, AXIN1, PIGN, TRIM28, KISS1, COL4A6, WHCR, PRDM5, IPO8, TAC3, EMX2, DLC1, MAD1L1, FGFRL1, SRC, MYRF, RPS20, LETM1, SMARCB1, IFT80, FIGLA, TGFB2, SPRY4,
MID1, COL4A5, FRAS1, PLA2G2A, COL1A1, BUB1, CHEK2, TP63, H19, GPC3, TACR3, ZNF469, CCND1, MLH1, HPS6, RAD54B, FLCN, COL3A1, FOXL2, RARB, MCC, BAX, BUB1B, SLC6A17, NSD2,
PLG, CXCR4, PTPRJ, KISS1R, COQ6, FGFR1, POLD1, DHH, GLI3, FLI1, KRAS, IRF6, FGF17, GNRH1, TNXB, B3GLCT, NAB2, PIK3CA, CYB5A, MUTYH, ATM, TXNDC15, DHCR7, DYNC2H1, SOX11,
FGF8, TRIP13, SEMA4A, CYP19A1, MSH4, NHLH2, STAT6, HYLS1, CTR9, REST, COL5A2, PTPN12, CYP11B1, AURKA, DCAF17, SOHLH1, CDH1, DONSON, TOE1, WDR35, DUSP6, MSH3, TGFBR1, CTNNB1, FREM2,
BMPR1B, WNT7A, AKT1, HCCS, ESCO2, TLR2, TGFBR2, DCC, INTU, SPECC1L, AR, BRAF, MSH2, CPLX1, ITGA8, CTBP1, APC, DIS3L2, ZSWIM7, BMPR1A, GRIP1, PMS1, TGFB3, COL5A1, CDC73,
CDKN1B, PSMC3IP, SETBP1, FZD2, NPAT, FOXF1, BMP15, LZTR1, THOC6, NDP, HNF1B, BNC1, RBSN, MSH6, ELN, CLPP, SPIDR, PMS2, PROK2, NUP107, POLE, CHD7, DHX37, FGFR3, CCNQ,
NSMF, WDR11, PDGFRL, MSH5, KIF14, GNB2, GATA3, CYP11A1, FGF10, ADH5, DYNC2I1, ESR1, CYP17A1, POU6F2, SMAD3, STK11, WNT4, ERAL1, HS6ST1, PROKR2, NRAS, NELFA, DYNC2I2, NIN, EPCAM,
POLR3H, PPP2R1A, NDUFB11
